Organism: Homo sapiens
Source: Rat Genome Database disease ontology annotations
Evidence codes: IAGP association of genotype and phenotype

Genes annotated directly (1):
- SGO1 (shugoshin 1): IAGP from OMIM; IAGP from ClinVar PMID:25741868

Disease: chronic atrial and intestinal dysrhythmia
A syndrome characterized by a unique combination of cardiac arrhythmias and intestinal pseudo-obstruction. It has material basis in the mutated SGOL1 protein. Distinctive clinical features include atrial dysrhythmias, sick sinus syndrome (SSS) and valve anomalies and chronic intestinal pseudo-obstruction (CIPO).
Identifier: DOID:0060339
Synonyms: CAID; CAID syndrome
Parent terms: is a intestinal pseudo-obstruction; is a heart disease; is a syndrome; is a Cardiac Arrhythmias
